Organism: Danio rerio
Source: FishEnrichr library GO Biological Process GeneRIF Predicted zscore
Set type: genes predicted for the term from their co-expression with genes already linked to it

Genes (100):
her2, rps19, meis3, arf1, tfap2a, notch3, her12, pdgfra, cdon, dla, lmx1ba, cdk1, igf2bp1, wnt5b, olig4, ascl1a, gbx2, gli2a, srgap2, ajuba, tbx2b, pard6gb, nr2f1a, klf6a, neurog1,
meox1, fzd7a, net1, ccndx, ephb4b, fezf2, greb1, selenon, hes1, hmcn2, rpl22, fgfr2, col4a5, cdh2, dbx1b, smad1, jam3b, inppl1a, cldn5a, six3b, nog1, isl2a, zbtb16a, rpl36, hgfa,
selenoh, col4a6, boc, ewsr1a, dlx3b, gar1, hoxd4a, nkx6-1, pcdh18b, plod1a, ptmab, col18a1a, dlx2a, ascl1b, naca, dld, cemip2, hey1, smo, serpinh1b, crabp2a, tnnt2c, yap1, sec31a, gli2b,
prdm1a, nkx6-2, mdka, cdkn1ca, sox2, frem1b, pitx3, foxc1a, meis1b, fzd2, sox5, sox21a, sp9, carm1, zeb1b, cyp26c1, rax, sox11a, hapln1a, ackr3b, dlx5a, itga8, gli1, epha4a, wls

Gene list: negative regulation of neurogenesis (GO:0050768)
